Organism: Candida dubliniensis CD36
Source: Gene Ontology annotations
Aspect: cellular component
Evidence codes: IEA electronic annotation

Genes annotated directly: located in, IEA (355):
HGT9, CD36_30100, CD36_25990, CD36_19320, STE2, CD36_16200, CD36_24640, CD36_05020, CD36_72380, CD36_61540, NHX1, GPI2, MRV4, SSH1, SPO75, CD36_04880, VCX1, MNR2, TVP18, MNT2, MNN11, PHO113, CD36_15170, CD36_86390, PMT6,
STT3, RAS2, MAL31, GNP1, CD36_85570, YDC1, DUR35, YOR1, CD36_22870, CD36_54240, RHB1, CNT, SSO2, HGT20, MUP1, VAM3, NIK1, CD36_10890, AXL2, CD36_86680, STE3, RIP1, ALP1, CDR11, CD36_50360,
AQY1, CD36_12500, CD36_40730, CD36_51890, PHM5, ATO2, MTE1, HAK1, CD36_33830, RSR1, GEF2, CD36_04710, CD36_28610, YCF1, CD36_72210, CD36_70030, FEN12, VTI1, AGP3, ERG24, CD36_51740, SPF1, HGT13, HGT5, PMT4,
RTA3, EMP70, GPI1, HGT10, CD36_83190, MRV5, RBD1, MNN10, PHO84, YVC1, ARR3, CD36_11710, CTR2, MDL2, ATM1, CD36_12670, MDL1, CD36_85260, SNQ2, CD36_50170, TPO5, CD36_12200, CD36_50930, ERG1, URA1,
PMR1, JEN2, CD36_40200, CD36_70480, SFT2, PMT1, CD36_35410, HNM1, HGT6, SYG1, CD36_34460, HIP1, PEP1, CAN2, CD36_12040, ZRT2, CD36_84300, CD36_16990, CD36_35020, CD36_46380, CDC50, PMP3, CD36_03960, LYP1, MRS2,
CD36_21860, RCE1, CD36_28770, CD36_42960, HGT7, CD36_41000, CD36_62010, CD36_02250, CD36_43450, ROA1, CDR1, CCC2, HGT8, CD36_81800, PXA2, FIG1, CD36_40470, CD36_29610, CD36_71430, CD36_16960, TOK1, CD36_09350, IMP1, GIT3, CD36_64780,
CD36_50570, PTR2, CD36_53850, CD36_84680, CD36_43770, CDR3, ZRT101, HGT4, CD36_31720, CD36_06750, DUR4, TLG2, OST1, PXA1, CD36_05870, CD36_16550, CD36_65460, SEC61, CD36_18550, XUT1, FCY24, SEC34, AFG3, TRK1, CD36_41990,
MNT1, SSU1, DIP5, ALR1, GPT1, CD36_35440, ADP1, AAP1, SUL2, GAP4, CD36_83600, CD36_15510, SLP2, PHB2, TPO4, HGT1, LEM3, CD36_61510, CD36_03280, CD36_52750, PMT2, CD36_10330, PEP12, ERV29, DUR3,
IMP2, NCR1, CD36_22040, PUT4, PEX13, PMA1, SCS7, CD36_71590, TIP1, KTR2, SSY1, CD36_87150, KEX2, CD36_46230, GIT1, KTR4, GIT2, ENA2, OLE1, CD36_34795, CD36_61900, NCE102, OLE2, CD36_82170, GAP1,
CD36_33100, PHO87, CD36_25970, FCY2, GAP5, MEP2, PMC1, CD36_00110, UGA4, CD36_44610, CD36_42340, DUR7, CD36_80360, ISC1, MLT1, CD36_08510, CD36_17180, CD36_04740, CD36_12050, VPS34, CD36_04380, CD36_20790, ITR1, CD36_26330, MNT3,
CD36_81810, CD36_61240, ATO5, PHO114, SDH4, GAP6, CAN1, MRV2, FRP3, ATO1, GNP3, CD36_73460, HST6, MID1, CD36_87260, CD36_80190, FCY23, ATP5, DES1, CRP1, JEN1, CD36_45930, CAN3, CTR1, HGT3,
HGT18, RTA4, PMT5, DUR32, SMF3, MEP1, HSP30, PHM7, CD36_71760, CD36_61230, UFE1, CD36_86720, CD36_64310, CD36_32750, ALO1, CD36_15390, CLA4, ECM3, CD36_45860, CD36_00780, LAG1, GIT4, ERG4, GAP2, AGP2,
CD36_35550, CDR2, HGT19, HGT16, CD36_17580, CD36_01860, PHO89, CD36_08300, CD36_83200, EMP46, HGT2, FEN1, SLC1, CD36_15500, LAC1, CD36_82020, CD36_22070, CD36_08930, HSP31, PHO91, PTR22, CD36_05670, CD36_15880, HGT17, CDS1,
CD36_15640, UGA6, CD36_11760, CD36_35150, CD36_12830, ALG7, CD36_23950, SMF12, CD36_17110, PHB1, CD36_20800, MNS1, ERG28, MCD4, SGE1, CNH1, HGT14, FCY21, NUF2, COX15, ATO7, ENA21, CD36_28940, RAS1, CD36_03670,
CD36_06420, CCH1, MDR1, HGT12, CD36_26270

Further genes annotated to more specific terms (133):
- ACT1 (actin)
- AGE1 (Age1p)
- ANP1 (Anp1p)
- APL2 (Apl2p)
- APL4 (Apl4p)
- APL5 (Apl5p)
- APM1 (Apm1p)
- APM4 (Apm4p)
- APS3 (Aps3p)
- ATG1 (serine/threonine protein kinase)
- ATG9 (autophagy protein)
- ATP4 (F1F0 ATP synthase subunit 4)
- ATP7 (F1F0 ATP synthase subunit d)
- CD36_00630 (uncharacterized protein)
- CD36_01370 (uncharacterized protein)
- CD36_07070 (uncharacterized protein)
- CD36_08120 (uncharacterized protein)
- CD36_08190 (frequenin)
- CD36_10080 (H(+)-transporting V0 sector ATPase subunit e)
- CD36_10910 (uncharacterized protein)
- CD36_11050 (uncharacterized protein)
- CD36_11080 (uncharacterized protein)
- CD36_12170 (H(+)-transporting V0 sector ATPase subunit d)
- CD36_12320 (H(+)-transporting V0 sector ATPase subunit c'')
- CD36_12330 (uncharacterized protein)
- CD36_13020 (uncharacterized protein)
- CD36_15810 (uncharacterized protein)
- CD36_18210 (uncharacterized protein)
- CD36_19100 (DNA-binding ATPase)
- CD36_19830 (uncharacterized protein)
- CD36_20650 (uncharacterized protein)
- CD36_23860 (uncharacterized protein)
- CD36_24080 (uncharacterized protein)
- CD36_26440 (phosphatidylinositol N-acetylglucosaminyltransferase)
- CD36_26470 (Arf family guanine nucleotide exchange factor)
- CD36_28410 (uncharacterized protein)
- CD36_29210 (uncharacterized protein)
- CD36_31570 (TOR complex subunit)
- CD36_32460 (uncharacterized protein)
- CD36_33000 (uncharacterized protein)
- CD36_34200 (mitochondrial pyruvate carrier)
- CD36_35245 (uncharacterized protein)
- CD36_35300 (uncharacterized protein)
- CD36_35526 (uncharacterized protein)
- CD36_42300 (mannose-ethanolamine phosphotransferase)
- CD36_43370 (uncharacterized protein)
- CD36_43490 (uncharacterized protein)
- CD36_43590 (FG-nucleoporin)
- CD36_43690 (uncharacterized protein)
- CD36_44840 (nucleocytoplasmic transporter)
- CD36_46130 (sorting nexin 1)
- CD36_60210 (ubiquitin-conjugating protein)
- CD36_60370 (uncharacterized protein)
- CD36_60900 (uncharacterized protein)
- CD36_61340 (uncharacterized protein)
- CD36_61480 (uncharacterized protein)
- CD36_63130 (uncharacterized protein)
- CD36_64604 (aspartate/glutamate transporter)
- CD36_64885 (cytochrome c oxidase subunit VIb)
- CD36_71500 (uncharacterized protein)
- CD36_71580 (uncharacterized protein)
- CD36_71740 (uncharacterized protein)
- CD36_71770 (uncharacterized protein)
- CD36_73570 (uncharacterized protein)
- CD36_80160 (uncharacterized protein)
- CD36_81460 (uncharacterized protein)
- CD36_81600 (coatomer subunit alpha)
- CD36_82060 (uncharacterized protein)
- CD36_86490 (uncharacterized protein)
- CDC24 (Rho family guanine nucleotide exchange factor)
- CDC42 (Rho family GTPase)
- CHC1 (clathrin heavy chain)
- CHO1 (CDP-diacylglycerol-serine O-phosphatidyltransferase)
- CLC1 (Clc1p)
- CUP5 (H(+)-transporting V0 sector ATPase subunit c)
- CWH41 (Cwh41p)
- CWH43 (Cwh43p)
- DPM2 (Dpm2p)
- ECM7 (Ecm7p)
- ERD1 (Erd1p)
- ERG9 (bifunctional farnesyl-diphosphate farnesyltransferase/squalene synthase)
- ERO1 (ER oxidoreductin)
- FLC2 (flavin adenine dinucleotide transporter)
- FMP45 (Fmp45p)
- FTH1 (Fth1p)
- FTH2 (Fth2p)
- FTR2 (Ftr2p)
- GPA2 (guanine nucleotide-binding protein subunit alpha)
- GSC1 (1,3-beta-glucan synthase)
- HMG1 (hydroxymethylglutaryl-CoA reductase (NADPH))
- HOF1 (formin-binding protein)
- HSE1 (ESCRT-0 subunit protein)
- IML1 (Iml1p)
- KAR2 (Hsp70 family ATPase)
- LSP1 (lipid-binding protein)
- MNN9 (mannosyltransferase complex subunit)
- MSS51 (Mss51p)
- MYO5 (myosin 5)
- ORM1 (sphingolipid homeostasis protein)
- PEL1 (CDP-diacylglycerol--glycerol-3-phosphate 3-phosphatidyltransferase)
- PGA4 (1,3-beta-glucanosyltransferase)
- PRP13 (Prp13p)
- PTC6 (type 2C protein phosphatase)
- RCT1 (Rct1p)
- RGD1 (Rgd1p)
- RHO3 (Rho family GTPase)
- SAM50 (SAM complex subunit)
- SEC1 (Sec1p)
- SEC14 (phosphatidylinositol/phosphatidylcholine transfer protein)
- SEC2 (guanine nucleotide exchange factor)
- SEC21 (coatomer subunit gamma)
- SEC26 (coatomer subunit beta)
- SEC27 (coatomer subunit beta')
- SEC4 (Rab family GTPase)
- SEC62 (Sec63 complex subunit)
- SLM2 (phosphatidylinositol 4,5-bisphosphate-binding protein)
- SPT14 (phosphatidylinositol N-acetylglucosaminyltransferase)
- STE11 (mitogen-activated protein kinase kinase kinase)
- STV1 (Stv1p)
- TOM40 (Tom40p)
- TOR1 (phosphatidylinositol kinase-related protein kinase)
- VMA10 (H(+)-transporting V1 sector ATPase subunit G)
- VMA11 (H(+)-transporting V0 sector ATPase subunit c')
- VMA13 (H(+)-transporting V1 sector ATPase subunit H)
- VMA2 (H(+)-transporting V1 sector ATPase subunit B)
- VMA4 (H(+)-transporting V1 sector ATPase subunit E)
- VMA5 (H(+)-transporting V1 sector ATPase subunit C)
- VMA7 (H(+)-transporting V1 sector ATPase subunit F)
- VPH1 (H(+)-transporting V0 sector ATPase subunit a)
- VPS17 (retromer subunit)
- VPS27 (ESCRT-0 subunit protein)
- WSC1 (Wsc1p)
- YPT31 (Rab family GTPase)

GO term: membrane
A lipid bilayer along with all the proteins and protein complexes embedded in it and attached to it.
Identifier: GO:0016020
Parent terms: is a cellular anatomical structure
Child terms with annotated genes: prospore membrane (16); plasma membrane (30); clathrin-coated pit (2); outer membrane (4); extrinsic component of membrane (2); organelle membrane (81); ascus membrane (1); nuclear outer membrane-endoplasmic reticulum membrane network (26); coated membrane (19); prospore membrane leading edge (1); side of membrane (5); plasma membrane region (12); membrane protein complex (54); membrane microdomain (3)
